# endoderm formation

Organism: Macaca mulatta
Source: Gene Ontology annotations
Aspect: biological process
Evidence codes: IBA biological aspect of ancestor; IEA electronic annotation

The formation of the endoderm during gastrulation.

Genes annotated directly (1):
- SOX17 (SRY-box transcription factor 17): involved in, IBA; IEA

Genes annotated directly: involved in, IBA (4):
DUSP1 DUSP2 DUSP4 DUSP5

Further genes annotated to more specific terms (33):
- MMP15 (matrix metallopeptidase 15)
- ITGAV (integrin subunit alpha V)
- SETD2 (SET domain containing 2, histone lysine methyltransferase)
- VTN (vitronectin)
- CTR9 (CTR9 homolog, Paf1/RNA polymerase II complex component)
- BRD3 (bromodomain containing 3)
- HMGA2 (high mobility group AT-hook 2)
- MMP8 (matrix metallopeptidase 8)
- COL4A2 (collagen type IV alpha 2 chain)
- NODAL (nodal growth differentiation factor)
- COL6A1 (collagen type VI alpha 1 chain)
- MMP9 (matrix metallopeptidase 9)
- LAMB1 (laminin subunit beta 1)
- ITGA4 (integrin subunit alpha 4)
- LAMA3 (laminin subunit alpha 3)
- ITGB2 (integrin subunit beta 2)
- RTF1 (RTF1 homolog, Paf1/RNA polymerase II complex component)
- LEO1 (RNA polymerase-associated protein LEO1)
- FN1 (fibronectin 1)
- PAF1 (PAF1 homolog, Paf1/RNA polymerase II complex component)
- MIXL1 (Mix paired-like homeobox)
- ITGA5 (integrin subunit alpha 5)
- CDC73 (cell division cycle 73)
- LAMB3 (laminin subunit beta 3)
- COL12A1 (collagen type XII alpha 1 chain)
- INHBA (inhibin subunit beta A)
- MMP14 (matrix metallopeptidase 14)
- ITGB5 (integrin subunit beta 5)
- ITGA7 (integrin subunit alpha 7)
- COL11A1 (collagen type XI alpha 1 chain)
- EOMES (eomesodermin)
- MMP2 (matrix metallopeptidase 2)
- COL8A1 (collagen type VIII alpha 1 chain)

Identifier: GO:0001706
Parent terms: is a formation of primary germ layer; part of endoderm development
Child terms with annotated genes: endodermal cell differentiation (34)
